# PMC7012784 F5

Organism: Homo sapiens
Source: Enrichr library PFOCR Pathways 2023
Set type: genes read from a pathway figure of a published paper
Resource: https://pfocr.wikipathways.org/

Genes (10):
TRAF6, MMP1A, PDP1, ATF3, TNF, TRAF4, TAB2, MMP1, MSN, RAC1

Study: PMC7012784
